Compound: BENDROFLUMETHIAZIDE
Species: Homo sapiens
Database: DSigDB
Evidence: approved drug, PubChem bioassay activity

Targets (2):
- SLC12A3 (solute carrier family 12 member 3)
- WEE1 (WEE1 G2 checkpoint kinase)
